Organism: Danio rerio
Source: Gene Ontology annotations
Aspect: biological process
Evidence codes: IBA biological aspect of ancestor

Genes annotated directly (1):
- sord (sorbitol dehydrogenase): involved in, IBA

GO term: D-sorbitol catabolic process
The chemical reactions and pathways resulting in the breakdown of sorbitol (D-glucitol), one of the ten stereoisomeric hexitols. It can be derived from glucose by reduction of the aldehyde group.
Identifier: GO:0006062
Synonyms: sorbitol breakdown; sorbitol catabolism; sorbitol degradation
Parent terms: is a D-sorbitol metabolic process; is a hexitol catabolic process
